RPL36
Homo sapiens, miEAA, miRTarBase mature

microRNAs (17):
hsa-miR-15a-5p, hsa-miR-15b-5p, hsa-miR-16-5p, hsa-miR-186-5p, hsa-miR-195-5p, hsa-miR-205-3p, hsa-miR-211-3p, hsa-miR-3127-5p, hsa-miR-320a-3p, hsa-miR-4270, hsa-miR-4441, hsa-miR-484, hsa-miR-615-3p, hsa-miR-6731-5p, hsa-miR-6754-5p, hsa-miR-6760-5p, hsa-miR-8085
